stathmin and breast cancer resistance to antimicrotubule agents
Homo sapiens, Harmonizome dataset Biocarta Pathways

Link: http://cgap.nci.nih.gov/Pathways/BioCarta/h_stathminPathway
Set type: pathway
Association: protein-pathway associations from curated pathways
Measurement: association by literature curation

Genes (24):
CAMK2A CAMK2B CAMK2D CAMK2G CAMK4 CCNB1 CD2 CD247 CDK1 MAPK13 PRKACB PRKACG PRKAR1A PRKAR1B PRKAR2A PRKAR2B STMN1 TUBA1A TUBA1C TUBA3C TUBA4A TUBA4B TUBA8 TUBB1
